Compound: AG-537
Species: Homo sapiens
Database: DGIdb

Targets (19):
- ALOX15 (arachidonate 15-lipoxygenase): DTC
- APEX1 (apurinic/apyrimidinic endodeoxyribonuclease 1): DTC
- BLM (BLM RecQ like helicase): DTC
- CBX1 (chromobox 1): DTC
- CYP3A4 (cytochrome P450 family 3 subfamily A member 4): DTC
- EHMT2 (euchromatic histone lysine methyltransferase 2): DTC
- FEN1 (flap structure-specific endonuclease 1): DTC
- HPGD (15-hydroxyprostaglandin dehydrogenase): DTC
- HSD17B10 (hydroxysteroid 17-beta dehydrogenase 10): DTC
- HSPA5 (heat shock protein family A (Hsp70) member 5): DTC
- KDM4E (lysine demethylase 4E): DTC
- MAPT (microtubule associated protein tau): DTC
- MPHOSPH8 (M-phase phosphoprotein 8): DTC
- PIN1 (peptidylprolyl cis/trans isomerase, NIMA-interacting 1): DTC
- POLB (DNA polymerase beta): DTC
- POLH (DNA polymerase eta): DTC
- POLI (DNA polymerase iota): DTC
- POLK (DNA polymerase kappa): DTC
- RECQL (RecQ like helicase): DTC
